Gene set: 18438415-Table2.1
Species: Homo sapiens
Database: Harmonizome dataset GeneSigDB Published Gene Signatures
Study: PMID:18438415
Link: http://genesigdb.org/genesigdb/signaturedetail.jsp?signatureId=18438415-Table2.1
Set type: PubMedID
Association: gene-PubMedID associations by PubMedID of publication reporting gene signature
Measurement: association by data aggregation

Genes (25):
- SLC40A1 (solute carrier family 40 member 1)
- GIMAP5 (GTPase, IMAP family member 5)
- FAXC (failed axon connections homolog, metaxin like GST domain containing)
- ADRA2A (adrenoceptor alpha 2A)
- HOXA10 (homeobox A10)
- CD48 (CD48 molecule)
- CD52 (CD52 molecule)
- CD247 (CD247 molecule)
- RAI2 (retinoic acid induced 2)
- F2RL2 (coagulation factor II thrombin receptor like 2)
- LCP1 (lymphocyte cytosolic protein 1)
- VGLL1 (vestigial like family member 1)
- RUNX3 (RUNX family transcription factor 3)
- GZMA (granzyme A)
- CD8A (CD8 subunit alpha)
- SPP1 (secreted phosphoprotein 1)
- TRBC2 (T cell receptor beta constant 2)
- PLAAT1 (phospholipase A and acyltransferase 1)
- ITGBL1 (integrin subunit beta like 1)
- MIR99AHG (mir-99a-let-7c cluster host gene)
- FRZB (frizzled related protein)
- PLEK (pleckstrin)
- CXCL14 (C-X-C motif chemokine ligand 14)
- ADM (adrenomedullin)
- OGN (osteoglycin)
